miR-145-5p
Mus musculus, TargetScan Mouse

Method: predicted from conserved seed matches in 3' UTRs; 8mer sites are usually the strongest, then 7mer-m8 and 7mer-A1

Predicted targets whose best site is 7mer-1a (162):
0610030E20Rik, Abcc1, Adamts5, Aff3, Agmo, Arhgap21, Arhgap29, Arhgap35, Arl5b, Atosa, Atrx, Auts2, Bbof1, Bicc1, Bivm, Brap, Brwd3, Btg1, Cabp7, Cacnb2, Camk2d, Ccdc120, Ccdc43, Ccn1, Ccnd2,
Clcn3, Clip1, Cnot6l, Cntn4, Colq, Cox20, Crim1, Cyb561, Dcbld1, Ddx17, Ddx6, Dhx15, Dlc1, Dnajc16, Ece1, Elf2, Epn3, Ets1, Ets2, Fbxl14, Fer, Fgf10, Fxr1, Fzd4, Fzd9,
Gmfb, Gmpr, Gnb1, Hcn1, Hdlbp, Hectd1, Hipk3, Hmbox1, Hmgn1, Hoxa5, Ikzf2, Ippk, Kif3a, Kifap3, Klf4, Klhdc10, Kpnb1, Larp4, Map3k1, Map3k5, Mapk4, Mbd2, Mdfi, Meis1, Mical3,
Mier3, Mob3b, Mycn, Myl12a, Myl12b, Naa40, Nav3, Nbeal1, Nectin1, Neurod1, Nfia, Nfib, Ninl, Ntng1, Nudt5, Pax3, Pcbp4, Phf20, Phf20l1, Pkn2, Plagl1, Plxna2, Plxnd1, Podxl, Pogk,
Ppp1r9a, Prdm1, Ptpn12, Rab5b, Rab5c, Rassf2, Rbm3, Rbm47, Rbmx, Rc3h2, Rfx3, Rlim, Rock1, Rpp14, Samd5, Scamp1, Scarb1, Sdccag8, Set, Slc16a2, Slc35d1, Slc35e1, Slc4a4, Smad1, Sntb1,
Sos2, Sp3, Sp4, Srgap3, Stc1, Stim2, Stx16, Suco, Sulf2, Sult1a1, Sun1, Tenm2, Tet2, Tgfb2, Tln1, Tmem135, Tmem63b, Tmod3, Tnfsf13, Tnfsf13b, Tnfsfm13, Trim44, Tspan1, Tspan6, Ubald2,
Ube2w, Ulk3, Ywhag, Zcchc2, Zfp446, Zfp512b, Zfp516, Zfp521, Zfpm2, Zfyve1, Zhx2, Znrf2

Predicted targets whose best site is 7mer-m8 (222):
Abca1, Abhd5, Acbd3, Acsl5, Acvr1b, Acvr2a, Aff2, Agpat3, Akap12, Akap9, Akirin1, Alyref, Ank1, Ankrd52, Ano6, Ap3s1, Ap3s2, Arhgap12, Arhgap24, Arhgap26, Arih1, Arpc5, Atp1b4, Atp6v1g1, Bloc1s2,
Bnc2, Bsn, C1ql4, Camk1d, Caprin1, Caps2, Capzb, Carmil1, Ccdc141, Ccdc80, Ccnl1, Cdc37l1, Cdh2, Cdo1, Celf2, Cfl2, Col12a1, Col4a3, Cpeb1, Crispld2, Csmd3, Cstf3, Dag1, Dctn4, Ddah2,
Dennd5b, Derl2, Dnal1, Dpysl2, Drgx, Efna3, Eif4a2, Eif4b, Eif4e3, Eif4ebp2, Elavl4, Epn1, Erlin1, Etfrf1, Exoc8, Faxc, Fbxo45, Fgf14, Fndc3a, Fndc3b, Foxo1, Frmpd4, Fzd7, Gabarapl1, Gabarapl2,
Ganab, Gdnf, Gpbp1, Gphn, Hnrnpul2, Hoxa9, Hycc1, Igf1r, Inhbb, Ino80, Ipmk, Itpr2, Jtb, Kcnj12, Kcnn3, Kdm2b, Kdm6a, Klhl15, Klhl28, Kremen1, Lancl3, Larp4b, Leng8, Lhfpl2, Lmbrd2,
Lnpk, Lox, Maf, Map3k3, Map4k2, Map4k4, Mcub, Mdfic, Med13, Meioc, Mettl23, Mosmo, Mpzl1, Mrgbp, Msi2, Mtmr9, Mtx3, Mypn, Naa15, Naa25, Nap1l1, Ncor2, Nedd4l, Nfe2, Nrip3,
Nsun4, Ntrk3, Nudt21, Nudt4, Orc2, Os9, Otud7b, Oxgr1, Pafah1b2, Paqr9, Pcbp2, Phactr1, Phf21a, Phldb2, Phrf1, Plagl2, Plekhh1, Prr18, Prrc2c, Psd3, Psph, Ptp4a2, Ptprq, Purg, Qki,
Rapgef2, Rasa1, Rbm20, Rbpms, Rbpms2, Rcor1, Ret, Rgs3, Rin2, Rnf144b, Rnf216, Rorb, Rspo1, Sass6, Sbf2, Scg3, Scn3a, Selenoi, Serpine1, Sesn3, Sfxn1, Shroom1, Sinhcaf, Skor1, Slc16a13,
Slc1a2, Slc25a11, Slc25a25, Slc25a36, Slc4a5, Slc7a11, Smarca5, Smtnl2, Snx15, Sox11, Spats2, Srgap1, Ssbp3, St13, St3gal6, Syne3, Tagln2, Tbpl1, Tln2, Tmem150b, Tmem178, Tmem65, Tmod1, Tnpo1, Tpm4,
Trio, Twist2, Ube2z, Ubn2, Ubtf, Ugcg, Usp46, Vamp4, Vkorc1l1, Wdfy2, Wdfy3, Wwc2, Xpo7, Zbtb10, Zbtb20, Zdbf2, Zdhhc8, Zdhhc9, Zfhx4, Zfp2, Zfp423, Zswim6

Predicted targets whose best site is 8mer (310):
3222401L13Rik, 5031439G07Rik, A1bg, Abcb1a, Abce1, Abhd17b, Abhd17c, Abl1, Ablim2, Abr, Abracl, Acox2, Acsl4, Actb, Actg1, Adam17, Adam19, Adck2, Adcyap1, Add3, Adgrg6, Adpgk, Adra1d, Adra2b, Angpt2,
Ankrd28, Ap1g1, Ap2b1, Arel1, Arf6, Arhgap28, Arhgef4, Asap2, Atxn2, Atxn7l3b, B3gat2, Bach2, Bcl2l2, Bcr, Bhlhe23, Bmp3, Btf3l4, Cabp1, Cachd1, Cacna1d, Camsap2, Carf, Casz1, Cbfb, Ccdc25,
Cd28, Cdk6, Cdr2l, Chat, Cited2, Coro2b, Cox17, Coxfa4, Cpeb4, Crkl, Crtc1, Ctnnbip1, Ctnnd1, Dab2, Dach1, Ddc, Ddx31, Dennd4b, Dhx8, Dio2, Dis3l2, Dlgap1, Dlx6, Dnaaf2, Dock9,
Dusp6, Dynlt5, Ebf1, Ebf3, Edaradd, Efnb3, Eif3j1, Elmo1, Entrep2, Erf, Erg, Eri1, Ern1, Erp44, Etnk1, Ext1, Extl1, Fam135a, Fbln2, Fbxl3, Fbxo28, Fkbp3, Fli1, Flnb, Flt1,
Fndc4, Fscn1, Galnt14, Garre1, Gdf10, Ggt7, Glcci1, Glis1, Glis3, Gm28635, Gopc, Gorasp1, Gosr2, Gphr, Grb10, Gtf3c4, H2ax, Habp4, Hhex, Hic2, Hnrnph2, Hs6st1, Htr2a, Htr5a, Ifna12,
Ikzf3, Insig1, Ipo8, Irf2bp2, Irs1, Itgb8, Itpripl1, Itpripl2, Ivns1abp, Jph1, Katnbl1, Kcna4, Kcna6, Kdm7a, Kif21a, Klf12, Klhl18, Ldlrad3, Lect2, Lrrc58, Lrrc8b, Lrrcc1, Magi2, Man2b2, Mapkapk5,
Mbtd1, Mdga2, Med12l, Med18, Mest, Mfsd2a, Mios, Mpzl2, Mrtfb, Mxd3, Myo5a, Myrf, Naa50, Nav1, Ndfip2, Nectin3, Nedd9, Net1, Nfs1, Nifk, Nol4, Nr2c2, Nr4a2, Nras, Ntn4,
Nuak1, Nucks1, Nufip2, Onecut2, Orc4, Osbpl1a, Otx2, Ovgp1, Pak5, Pals1, Pan2, Pcsk5, Pdcd4, Pdgfd, Peak1, Phactr2, Pi4k2b, Plce1, Plcl2, Plod3, Pop4, Ppl, Ppm1d, Ppp2r3a, Ppp3ca,
Ppp4r2, Prdm2, Prepl, Prkx, Prpf4, Ptgfr, Pura, Pxn, Qser1, Rab14, Rad18, Ranbp3l, Raph1, Rasa2, Rc3h1, Rcn1, Rgs2, Rgs7, Rhob, Rims1, Rnf170, Rpa1, Rreb1, Rrp7a, Rtkn,
Rufy2, Sav1, Scamp3, Sell, Sema3a, Sema6a, Serinc5, Sertm1, Sfpq, Sh3rf3, Shank2, Siae, Sik2, Skp1, Sla, Slc2a12, Slc4a1ap, Slc7a8, Slitrk4, Slitrk6, Smad3, Smad5, Smco3, Smcp, Smcr8,
Snx27, Snx8, Socs7, Sp9, Spop, Spsb4, Srgap2, Sri, Ssh2, St3gal2, Stam, Tbc1d12, Tbc1d14, Tcf3, Tcf4, Tent2, Tent4b, Tex13b, Tgfb3, Tgfbr2, Timm23, Tll1, Tm9sf4, Tmem140, Tmem167,
Tmem44, Tmem9b, Tmtc1, Tnfrsf11b, Traf1, Trhr, Trim2, Trim56, Trub1, Tspan14, Ttc14, Ttpa, U2af2, Uba6, Ube2d3, Ulk1, Unc119b, Usp31, Uxs1, Vasn, Vcf1, Vps26a, Vps50, Xrn1, Yars1,
Yes1, Ythdc1, Ythdf2, Zbtb46, Zfand5, Zfp276, Zfp606, Zfp704, Zfyve26, Zfyve9
